# transmembrane receptor protein serine/threonine kinase signaling pathway (GO:0007178)

Organism: Homo sapiens
Source: miEAA, GO Annotations indirect mature

microRNAs (231):
hsa-miR-6736-3p, hsa-miR-29b-1-5p, hsa-miR-186-5p, hsa-miR-221-3p, hsa-miR-103a-3p, hsa-miR-4311, hsa-miR-197-3p, hsa-miR-125b-1-3p, hsa-miR-5189-5p, hsa-miR-6780a-3p, hsa-miR-6756-3p, hsa-miR-182-5p, hsa-miR-4464, hsa-miR-4709-3p, hsa-miR-6809-5p, hsa-miR-6875-3p, hsa-miR-4748, hsa-miR-6872-3p, hsa-miR-583, hsa-miR-181d-5p, hsa-miR-3127-3p, hsa-miR-6831-5p, hsa-miR-548g-5p, hsa-miR-548e-3p, hsa-miR-548aj-5p,
hsa-miR-548aw, hsa-miR-1285-3p, hsa-let-7b-3p, hsa-miR-103a-2-5p, hsa-miR-141-3p, hsa-miR-577, hsa-miR-15a-5p, hsa-miR-548a-3p, hsa-miR-552-5p, hsa-miR-518b, hsa-miR-550b-3p, hsa-miR-3685, hsa-miR-4282, hsa-miR-5692c, hsa-miR-6867-5p, hsa-miR-374b-5p, hsa-miR-302c-3p, hsa-miR-107, hsa-miR-4441, hsa-miR-21-5p, hsa-miR-448, hsa-miR-5087, hsa-miR-101-3p, hsa-miR-6733-5p, hsa-miR-4724-5p,
hsa-miR-26b-5p, hsa-miR-4326, hsa-miR-548f-3p, hsa-miR-297, hsa-miR-519d-3p, hsa-miR-6800-5p, hsa-miR-526b-3p, hsa-miR-6516-5p, hsa-miR-4712-5p, hsa-miR-518f-3p, hsa-miR-10b-5p, hsa-miR-3120-5p, hsa-miR-7113-5p, hsa-miR-6764-5p, hsa-let-7a-5p, hsa-miR-4486, hsa-miR-4761-5p, hsa-miR-3615, hsa-miR-6739-5p, hsa-miR-765, hsa-miR-616-5p, hsa-miR-6860, hsa-miR-548x-5p, hsa-miR-93-3p, hsa-miR-196b-5p,
hsa-miR-19b-3p, hsa-miR-4716-5p, hsa-miR-603, hsa-miR-190a-3p, hsa-miR-92b-3p, hsa-miR-371a-5p, hsa-miR-1915-3p, hsa-miR-1304-3p, hsa-miR-4779, hsa-miR-92a-3p, hsa-miR-381-3p, hsa-miR-302c-5p, hsa-miR-4666a-3p, hsa-miR-153-3p, hsa-miR-3680-3p, hsa-miR-4695-5p, hsa-miR-6783-5p, hsa-miR-378g, hsa-miR-424-5p, hsa-miR-32-5p, hsa-miR-373-5p, hsa-miR-130a-3p, hsa-miR-497-5p, hsa-miR-5692b, hsa-miR-196a-5p,
hsa-miR-3927-3p, hsa-miR-192-5p, hsa-miR-384, hsa-miR-6134, hsa-let-7f-1-3p, hsa-miR-369-3p, hsa-let-7c-5p, hsa-miR-5582-3p, hsa-miR-24-3p, hsa-miR-134-3p, hsa-miR-371b-5p, hsa-miR-4479, hsa-miR-490-5p, hsa-miR-27b-3p, hsa-miR-612, hsa-miR-561-3p, hsa-miR-93-5p, hsa-miR-335-5p, hsa-miR-6888-3p, hsa-miR-3609, hsa-miR-576-5p, hsa-miR-181b-5p, hsa-miR-16-5p, hsa-miR-1304-5p, hsa-miR-504-5p,
hsa-miR-10a-5p, hsa-miR-6881-3p, hsa-miR-140-3p, hsa-miR-4659b-3p, hsa-miR-302b-5p, hsa-miR-106a-5p, hsa-miR-7114-5p, hsa-miR-98-3p, hsa-miR-6840-3p, hsa-miR-6509-5p, hsa-miR-342-3p, hsa-miR-6838-5p, hsa-miR-6802-5p, hsa-miR-5047, hsa-miR-518a-3p, hsa-miR-215-5p, hsa-miR-129-5p, hsa-miR-106b-5p, hsa-miR-4451, hsa-miR-100-3p, hsa-miR-518d-3p, hsa-miR-548ag, hsa-miR-3153, hsa-miR-1301-3p, hsa-miR-7854-3p,
hsa-miR-194-5p, hsa-miR-4772-3p, hsa-miR-100-5p, hsa-miR-5011-5p, hsa-miR-1276, hsa-miR-23b-3p, hsa-miR-4739, hsa-miR-135b-5p, hsa-miR-27a-3p, hsa-miR-4270, hsa-miR-2278, hsa-miR-6749-3p, hsa-miR-7156-3p, hsa-miR-541-5p, hsa-miR-2054, hsa-miR-1277-5p, hsa-miR-567, hsa-miR-372-5p, hsa-miR-200c-3p, hsa-miR-944, hsa-miR-17-5p, hsa-miR-135a-5p, hsa-miR-4699-3p, hsa-miR-20a-5p, hsa-miR-181a-5p,
hsa-miR-892c-3p, hsa-miR-548ba, hsa-miR-4676-3p, hsa-miR-4726-3p, hsa-miR-7106-5p, hsa-miR-5689, hsa-miR-574-5p, hsa-miR-7-5p, hsa-miR-6787-3p, hsa-miR-300, hsa-miR-195-5p, hsa-miR-1321, hsa-miR-548f-5p, hsa-miR-1468-3p, hsa-miR-4266, hsa-miR-548ai, hsa-miR-4693-5p, hsa-miR-203a-3p, hsa-miR-511-3p, hsa-miR-302d-5p, hsa-miR-6800-3p, hsa-miR-548az-3p, hsa-miR-181c-5p, hsa-miR-3187-5p, hsa-miR-548c-3p,
hsa-miR-6501-3p, hsa-miR-5571-5p, hsa-miR-4310, hsa-miR-3121-3p, hsa-miR-8485, hsa-miR-19a-3p, hsa-miR-6890-3p, hsa-miR-4263, hsa-miR-548ar-3p, hsa-miR-548ah-5p, hsa-miR-20b-5p, hsa-miR-15b-5p, hsa-miR-770-5p, hsa-miR-4756-5p, hsa-miR-570-5p, hsa-miR-452-5p, hsa-miR-361-3p, hsa-miR-199a-5p, hsa-let-7a-3p, hsa-miR-518c-3p, hsa-miR-210-3p, hsa-miR-6754-5p, hsa-miR-374a-5p, hsa-miR-7157-5p, hsa-miR-126-3p,
hsa-miR-4659a-3p, hsa-miR-4796-3p, hsa-miR-4799-5p, hsa-miR-329-5p, hsa-miR-128-3p, hsa-miR-545-5p
